Organism: Homo sapiens
Source: ChEA3 tissue library, circulatory
Content: genes co-expressed with the factor in samples of this tissue

Co-expressed genes (300):
TRAPPC3L RPAP2 NXNL2 NOPCHAP1 ATP10B DDHD1 PCDHA4 ZDHHC15 SPATA6L EPPIN CYP46A1 FAM241A SERPINA10 CLN5 TPH2 BLOC1S6 FGF13 HTN1 NUDT16L2P AP002962.1 MTRFR ZC3H11D PGBD2 TMEM45A ASB4
CCDC122 CFAP69 KLF8 MIPOL1 KCNV1 ABO ACSM2A TMC2 ZNF37A KPNA5 RP11-749H20.3 NEDD4 LHFPL5 BMS1P1 CCDC171 TEX35 XRCC2 WDPCP TIGD1 B3GAT1 CYSLTR1 ARID1B PHC3 GALR1 IGFL4
CCDC125 INTU SCART1 STK33 ATP9B GADL1 ANKLE1 SHISA9 UBN2 AP3B2 RP11-646I6.3 TAC4 CCDC30 EYS ANKRD20A19P ORC4 SZT2 CCDC169 KIAA1328 DELEC1 INO80D N4BP2L2 AKR1B15 LRRTM2 HELB
ZNF670-ZNF695 PARP15 EFHC1 FRK SPATA6 ZNF471 ADAM32 CTD-2554C21.2 FTO UNC80 OLA1P3 ZNF280D ZSCAN30 FAM47E ZNF154 GLB1L3 OPHN1 KANSL1L GOLGA2P5 EFCAB6 KLRD1 LINC02898 GPR155 RP11-153M7.3 PDE6A
POLR1HASP ZNF480 ZNF529 ODF2L L2HGDH LECT2 ZNF233 ZNF37BP SHPRH KIAA0825 RP11-504P24.3 ZBTB37 DYNAP SFT2D2 ZNF680 STK3 ZNF445 MBD5 NPAP1 RDH16 MKLN1 DIP2C-AS1 CYB5R4 CTD-2311M21.2 RP11-453N18.1
ERVW-1 TTC34 ANKRD36BP2 TMEM212 POTEC SMAD2 TEX9 UTS2B ZBTB20 ASPA C4BPB AL023806.1 CDKL5 FCRL5 FSIP2 CYB5R5 KCNJ13 ADH4 CAPS2 CYP4F11 PUS7L ABCC9 B4GALNT2 CFL1P1 RP11-33B1.1
RP11-1023L17.1 MORC4 RP11-455G16.1 FAM228B TPRXL VNN3P DPY19L2P2 SRD5A1 LCLAT1 PFN1P2 ZEB2 SOX5 ACSM2B RP11-9J18.1 AC073333.1 SSBP2 RP11-308D16.2 ZBTB44 SPTLC3 AGO3 CARINH SMG1 RP11-124L9.2 PRDM5 TBC1D8B
ZNF506 FAR2P2 RP5-1021I20.4 MUC20 RLIMP1 GRIA1 AC008072.1 ZNF264 MAGI2 ZNF562 MGAT4C SYT15 INTS6 EFCAB3 RP11-47I22.4 EFCAB13 DLEU1 DGKH ZNF347 TMEM182 RGMA TMEM236 APOL4 RASEF CHRM5
CCDC148 ZNF439 CFLAR KIAA2012 CHP2 POU2F1 AC024560.3 SYCP1 CCDC144A LNPEP RP11-484L7.2 ZNF431 ASTN2 TAS2R64P KCNB1 ZNF708 RCOR3 STARD9 CLEC4E HLA-DQA1 HLA-L KMT2C SHOC1 ZNF546 RP11-226E21.4
RP11-124L9.1 CD38 FBXO15 LPP ZBTB25 C2orf81 ACSBG1 ATXN3 GLIPR1L2 TMEM229B BAZ2B CD180 PPP5D1P NHLRC2 ARHGAP15 USF3 UGT1A7 SPDYE5 SYN3 MMS22L C4orf36 ASB3 CATSPER2 MAK TSHZ2
CC2D2B ABHD12B RP11-536C10.3 ALG10B A2M RP11-386I23.1 SBSPON LASP1NB PTEN PTAR1 TCEANC2 AC092881.1 BRWD1 SLC35A3 ADAMTSL3 SULT1C5P CSMD3 CLMN ATAD2B ADCY2 HIPK3 RP11-307A17.2 KYNU EFCAB5 RP11-203I2.2
SHC4 NUFIP2 ZNF44 GOLGA2P11 RP11-157K17.5 OR11A1 EBF1 PTBP2 ZNF736 XKR4 NIBAN3 SLC27A5 ZNF440 ZNF814 LRCH3 MTO1 ZNF891 SPARCL1 PPM1A MPV17L PATE4 AL136097.1 HAPSTR1 SYNE2 MYSM1

Transcription factor: POU5F2 (POU domain class 5, transcription factor 2)
